Relations of Homo sapiens KLHL30-AS1 in curated interaction databases, through Pathway Commons

KLHL30-AS1 interacts with CREB3 (BioGRID) [PMID 21516116]; RBM39 (BioGRID) [PMID 28302793].